integrin alphaIIb-beta3 complex
Gallus gallus, Gene Ontology annotations

An integrin complex that comprises one alphaIIb subunit and one beta3 subunit.

Identifier: GO:0070442
Synonyms: alphaIIb-beta3 integrin complex
Parent terms: is a integrin complex
Aspect: cellular component
Evidence codes: IBA biological aspect of ancestor; IEA electronic annotation

Genes annotated directly (2):
- ITGB3 (integrin subunit beta 3): part of, IEA
- ITGA2B (integrin subunit alpha 2b): part of, IBA; IEA
